Gene list: Babinski Reflex
Species: Homo sapiens
Database: Enrichr library DisGeNET
Set type: genes associated with a disease
Resource: https://www.disgenet.org

Genes (144):
AAAS, ABCB7, ABHD12, ACOX1, ADGRG1, AFG3L2, ALDH18A1, ALS2, AP4B1, AP4E1, AP4M1, AP4S1, ARSA, ATL1, ATP13A2, ATP6AP2, ATXN1, ATXN3, ATXN7, BRAT1, BSCL2, C19orf12, CAV1, CCT5, CHCHD10,
CHMP2B, COL4A1, CPT1C, CTDP1, CTSF, CYP2U1, CYP7B1, DARS1, DARS2, DDC, DDHD1, DDHD2, DPM3, DSTYK, EIF2S3, ERLIN2, FA2H, FARS2, FBXO7, FOXRED1, FTL, FXN, GAD1, GBA2, GCH1,
GJC2, GLRX5, HSPD1, HTRA1, HYCC1, IBA57, KCNA1, KDM5C, KIF1A, KIF1C, KIF5A, LARGE1, LMNB1, MAG, MAN2B1, MCOLN1, MECP2, MFN2, MTPAP, NDUFA1, NDUFA11, NDUFAF1, NDUFAF2, NDUFAF3, NDUFAF4,
NDUFAF5, NDUFB3, NDUFB9, NDUFS1, NDUFS2, NDUFS3, NDUFS4, NDUFS6, NDUFV1, NDUFV2, NIPA1, NOP56, NT5C2, NUBPL, OPA1, OPA3, PDYN, PLA2G6, PLP1, PNPLA6, POLR3A, POLR3B, PRICKLE1, PRNP, PRSS12,
PSAP, PSEN1, PYCR2, RAX2, REEP1, REEP2, RNF170, RTN2, SACS, SAMD9L, SDHA, SDHAF1, SDHD, SETX, SIGMAR1, SLC16A2, SLC19A3, SLC1A4, SLC33A1, SLC39A14, SNX14, SPART, SPAST, SPG11, SPG21,
SPG7, TAF2, TARDBP, TBL1XR1, TFG, TGM6, TH, TIMMDC1, TMEM126B, TPP1, TREM2, TRMT5, TSEN2, TYROBP, UCHL1, VCP, WASHC5, ZFYVE26, ZFYVE27
